activin receptor antagonist activity
Canis lupus familiaris, Gene Ontology annotations

Interacting with an activin receptor complex to reduce the action of another ligand, the agonist. A receptor antagonist does not initiate signaling upon binding to a receptor, but instead blocks an agonist from binding to the receptor.

Identifier: GO:0038102
Parent terms: is a receptor antagonist activity
Aspect: molecular function
Evidence codes: IEA electronic annotation

Genes annotated directly (1):
- FST (follistatin): enables, IEA
